Organism: Homo sapiens
Source: Probes & Drugs

Targets (7):
- CAMK1G (calcium/calmodulin dependent protein kinase IG): inhibitor; biochemical pActivity 5.88
- STRADA (STE20 related adaptor alpha): inhibitor; biochemical pActivity 5.65
- PRKCB (protein kinase C beta): biochemical pActivity 6.32
- PRKCG (protein kinase C gamma): biochemical pActivity 6.32
- TBK1 (TANK binding kinase 1): biochemical pActivity 5.4
- GSK3B (glycogen synthase kinase 3 beta): inhibitor; biochemical pActivity 6.07
- GSK3A (glycogen synthase kinase 3 alpha): inhibitor; biochemical pActivity 6.08

Compound: RO0318549-000
